Organism: Homo sapiens
Source: Alliance of Genome Resources disease annotations
Evidence codes: IEA electronic annotation; IEP expression pattern

Associated genes (5):
- MEIS3P2 (Meis homeobox 3 pseudogene 2): implicated via orthology, IEA based on CUP9 (Sce)
- CREB1 (cAMP responsive element binding protein 1): implicated via orthology, IEA based on Creb1 (Rno)
- TGIF2 (TGFB induced factor homeobox 2): implicated via orthology, IEA based on CUP9 (Sce)
- TGIF2LX (TGFB induced factor homeobox 2 like X-linked): implicated via orthology, IEA based on CUP9 (Sce)
- FOSB (FosB proto-oncogene, AP-1 transcription factor subunit): marker, IEP PMID:27494187

Further genes annotated to more specific terms (245):
SLC6A1, CHRM2, NPY2R, BPTF, ADH4, TRPC1, CYP2C19, CRP, NR3C1, OXTR, OPRL1, GSTT1, CACNA2D4, FOS, CACNA2D2, GABBR1, MC4R, GPSM1, DDC, TPH2, CALM3, PLCB4, HOMER2, TRPC6, BCL2,
IL6, CYP2E1, IGF1R, NGF, SRCIN1, GSTP1, CACNA2D3, NPY, HOMER1, CHRNA6, MAPK1, INSRR, OPRD1, CRHR1, LCP1, GRM8, TTC9, EGR1, CYP2C9, GGT2P, CHRNB4, FYN, DBI, CYP3A5, ABAT,
FADD, ATP2B1, ADRA2A, RPS6KB1, CHRNA3, DRD2, CYP3A4, NRM, CAMK4, CHRNA4, AP2M1, PRMT6, NPS, NR3C2, ANKK1, DGCR8, IL1RN, MANEA, TRPV1, CYP2A6, ANGPT1, KLHL5, NAPEPLD, GABRB3, RGS4,
TRPC5, BMAL1, FKBP5, NTSR1, NTS, APBB1, NPY5R, GABBR2, ACHE, GEMIN4, SLC6A4, ADRA1D, BMPER, CHRM5, BCHE, CHRNA9, GAD1, PKNOX2, TH, VEGFA, AKT1, OPRK1, SLC6A2, PNOC, COL21A1,
DRD1, CHRNA7, LRRC7, INSR, RAD52, APP, COMT, ADH1C, KCNJ6, TRPC7, FMN1, PDYN, NKAIN2, NRG1, C9, AR, FAAH, CDK20, AKR1C3, CYP2D6, CACNA1C, HTR1B, DRD3, TNF, CCSER1,
SLC6A3, CCK, MAPT, LEP, GRM5, ACVR2A, NAV3, EGFR, C3, ADCYAP1, NPY1R, GGT1, KCNB2, GDNF, GRIA3, BAX, GRIN2B, CNR2, RAPGEF3, POMC, CYP3A43, GRIN2A, PER2, SIRT1, ADRA1A,
FAS, MGLL, NRXN3, BMAL2, TAS2R16, TBX19, TLR4, NTRK2, CARTPT, MAPK3, PRL, DLG4, SLC2A1, GABRA2, TTC12, CNR1, CHRNA10, ADH1B, ABCB1, TACR3, SLC1A2, AHR, HMGB1, NUCB2, FIGNL1,
GABRD, AVPR1B, RGS6, RPTOR, GRM2, CALM2, HTR3A, NSF, CHRFAM7A, DAGLA, GAL, PDE4B, BDNF, CRH, HTR2C, SMAD3, ALK, TPH1, SRD5A1, TENM3, HTR1A, ARRB2, ALDH2, CALM1, CHRNA5,
HCRT, OPRM1, HTR2A, CYP2B6, SIRT2, GGT3P, NCAM1, GALR1, AGO2, CHRNB3, NPSR1, PPBP, GRK6, CES1, GPHN, GRIA1, RABEP2, SLC29A1, RELA, SLC7A11, ARC, GRIN1, RPS6KB2, GAD2, GRIA2,
VWF, GABRG2, AGO1, APC2, DRD4, SMARCA4, TRPC4, CTNNB1, TRPC3, PENK, LINC02210-CRHR1, CPE, TLR2, TLR3, SIGMAR1, NGFR, AVP, CACNA2D1, CRHBP, GRK2

Disease: substance dependence
A substance-related disorder that involves the continued use of alcohol or other drugs despite problems related to use of the substance.
Identifier: DOID:9973
Synonyms: substance addiction
Parent terms: is a substance-related disorder
Child terms with annotated genes: alcohol dependence (138); nicotine dependence (81); drug dependence (138)
